# branchio-oto-renal syndrome

Organism: Homo sapiens
Source: GenCC gene-disease validity submissions

Genes (3):
- EYA1 (EYA transcriptional coactivator and phosphatase 1): definitive (autosomal dominant, ClinGen) PMID:10072433 PMID:11734542; supportive (autosomal dominant, Orphanet) PMID:20301554; strong (autosomal dominant, PanelApp Australia) PMID:9359046 PMID:13269867
- SIX1 (SIX homeobox 1): definitive (autosomal dominant, Ambry Genetics); definitive (autosomal dominant, ClinGen) PMID:12874121 PMID:15141091; supportive (autosomal dominant, Orphanet) PMID:20301554
- SIX5 (SIX homeobox 5): supportive (autosomal dominant, Orphanet) PMID:20301554

Shown not to apply (1):
- SIX5 : disputed evidence (autosomal dominant, ClinGen) PMID:11950062 PMID:14704431

Identifier: MONDO:0007029
